EIF4EBP2 (Homo sapiens): relations recorded in curated interaction databases

EIF4EBP2 interacts with ANGEL1 (BioGRID) [PMID 24981860]; ARHGAP17 (BioGRID) [PMID 26344197]; BAG3 (BioGRID) [PMID 23824909]; CDK4 (BioGRID) [PMID 30217970]; EIF3A (BioGRID) [PMID 24981860]; EIF3B (BioGRID) [PMID 24981860]; EIF3C (BioGRID) [PMID 24981860]; EIF3D (BioGRID) [PMID 24981860]; EIF3E (BioGRID) [PMID 24981860]; EIF3F (BioGRID) [PMID 24981860]; EIF3G (BioGRID) [PMID 24981860]; EIF3H (BioGRID) [PMID 24981860]; EIF3I (BioGRID) [PMID 24981860]; EIF3K (BioGRID) [PMID 24981860]; EIF3L (BioGRID) [PMID 24981860]; EIF3M (BioGRID) [PMID 24981860]; EIF4A2 (BioGRID) [PMID 24981860]; EIF4E (IntAct/DIP/BioGRID/HPRD) [PMID 7651417, 7935836, 15153109, 20347422, 24207126, 24722188 and 8 more]; EIF4E2 (IntAct/BioGRID) [PMID 28514442, 33961781]; EIF4EBP1 (BioGRID) [PMID 24981860]; EIF4ENIF1 (BioGRID) [PMID 24981860]; EIF4G1 (BioGRID) [PMID 24981860]; EIF4G3 (BioGRID) [PMID 24981860]; ELAVL1 (BioGRID) [PMID 19322201]; FHL3 (BioGRID) [PMID 30217970].
EIF4EBP2 interacts with HNF1A (BIND) [PMID 14988562]; HNF4A (BIND) [PMID 14988562]; HNRNPA2B1 (BioGRID) [PMID 26344197]; LSM3 (BioGRID) [PMID 30217970]; MTOR (BioGRID) [PMID 16798736]; MYC (BIND) [PMID 12808131]; NFYA (IntAct/BioGRID) [PMID 28514442, 33961781]; RDH12 (IntAct/BioGRID) [PMID 28514442, 33961781]; RPS27L (BioGRID) [PMID 24981860]; RPTOR (BioGRID) [PMID 20347422, 31825840]; TAF1 (BIND) [PMID 12808131]; TBCA (BioGRID) [PMID 26344197]; TXN (BioGRID) [PMID 26344197]; ZRANB1 (BioGRID) [PMID 35944360].